Organism: Macaca mulatta
Source: Gene Ontology annotations
Aspect: biological process
Evidence codes: IBA biological aspect of ancestor; IEA electronic annotation

Genes annotated directly (2):
- EXOSC10 (exosome component 10): involved in, IBA; IEA
- EXOSC9 (exosome component 9): involved in, IEA; IBA

Genes annotated directly: involved in, IBA (5):
- EXOSC2 (exosome component 2)
- EXOSC3 (exosome component 3)
- EXOSC7 (exosome component 7)
- EXOSC8 (exosome component 8)
- ZCCHC7 (zinc finger CCHC-type containing 7)

GO term: nuclear polyadenylation-dependent rRNA catabolic process
The chemical reactions and pathways occurring in the nucleus and resulting in the breakdown of a ribosomal RNA (rRNA) molecule, including RNA fragments released as part of processing the primary transcript into multiple mature rRNA species, initiated by the enzymatic addition of a sequence of adenylyl residues (polyadenylation) at the 3' end the target rRNA.
Identifier: GO:0071035
Parent terms: is a nuclear RNA surveillance
